# regulation of Rap protein signal transduction

Organism: Macaca mulatta
Source: Gene Ontology annotations
Aspect: biological process
Evidence codes: IEA electronic annotation

Any process that modulates the frequency, rate or extent of Rap protein signal transduction.

Genes annotated directly (1):
- CXCL13 (C-X-C motif chemokine ligand 13): involved in, IEA

Identifier: GO:0032487
Parent terms: is a regulation of small GTPase mediated signal transduction
Regulates: regulates Rap protein signal transduction
